Organism: Bos taurus
Source: Gene Ontology annotations
Aspect: molecular function
Evidence codes: IBA biological aspect of ancestor; IEA electronic annotation

Genes annotated directly (1):
- TERF2 (telomeric repeat binding factor 2): enables, IBA

Genes annotated directly: enables, IEA (4):
CTC1, POT1, HNRNPA1, TERF2IP

GO term: G-rich strand telomeric DNA binding
Binding to G-rich, single-stranded, telomere-associated DNA.
Identifier: GO:0098505
Parent terms: is a single-stranded telomeric DNA binding
